Therapeutic Target Database, clinical trial target

Drugs by highest clinical status
Phase 1: IPH5201; SRF617; TTX-030
Investigative: PSB-6426 (inhibitor); PSB-0963 (inhibitor)

Function: Could also be implicated in the prevention of platelet aggregation by hydrolyzing platelet-activating ADP to AMP. Hydrolyzes ATP and ADP equally well. In the nervous system, could hydrolyze ATP and other nucleotides to regulate purinergic neurotransmission.
EC number: EC 3.6.1.5
Class: Acid anhydride hydrolase
Synonyms: NTPDase1; NTPDase 1; Lymphoid cell activation antigen; Ecto-nucleotidase CD-39; Ecto-apyrase; Ecto-ATPase 1; Ecto-ATPDase 1; Ecto-ATP diphosphohydrolase 1; Ecto-ATP diphosphohydrolase; CD39 antigen; ATPDase
Gene: ENTPD1
Target: Ectonucleoside triphosphate diphosphohydrolase 1 (CD39)
